# GO0044206 ump salvage

Organism: Homo sapiens
Source: miEAA, miRWalk GO mature

microRNAs (7):
hsa-miR-215-5p, hsa-miR-326, hsa-let-7a-5p, hsa-miR-34a-5p, hsa-let-7b-5p, hsa-miR-361-5p, hsa-miR-192-5p
